Set: protein methyltransferase activity (GO:0008276)
Species: Caenorhabditis elegans
Database: WormEnrichr library Coexpression Predicted GO Molecular Function 2018
Set type: genes predicted for the term from their co-expression with genes already linked to it

Genes (126):
cyn-9 toe-1 dog-1 drh-3 ife-5 klp-19 nse-1 scc-1 Y48B6A.10 cas-2 ani-3 rrf-3 cdk-11.1 pole-1 cua-1 him-1 kca-1 egg-4 dna-2 snpc-1.2 mut-7 aap-1 glp-1 rnp-8 gly-14
parn-1 xpb-1 F52C6.3 nfi-1 rtel-1 wago-1 zipt-7.1 exos-9 ife-1 him-6 Y17G9B.4 rpoa-2 puf-8 pgap-1 tdpt-1 cpb-3 K12D12.5 rad-50 orc-1 npp-16 gtf-2H4 tsen-54 Y48B6A.13 mtg-1 mtr-4
him-3 mct-5 npp-10 clk-2 drp-1 fbf-2 hmg-12 Y48E1C.2 zyg-9 polq-1 rcor-1 agt-1 fbf-1 got-2.1 ani-2 vps-51 dkc-1 fan-1 glh-3 com-1 ari-1.4 T09F3.5 such-1 glh-2 cku-70
imb-3 trm-1 ipla-3 smgl-2 parg-1 ythc-2 rnf-113 Y49F6B.9 C17G10.1 wee-1.3 wrn-1 gla-3 eri-1 msh-5 ddb-1 mre-11 pash-1 prde-1 pold-1 F55A11.4 K07E8.7 F56D2.2 msh-6 atl-1 sart-3
elpc-1 rad-51 ego-1 tbcd-1 cec-10 sdha-2 fcd-2 rpc-1 polh-1 taf-6.1 mtm-9 sep-1 apc-1 hira-1 ddx-35 inx-14 exo-1 chl-1 met-2 msh-2 prg-1 cep-1 hda-10 nol-9 tim-1
exo-3
